# UDP-N-acetylglucosamine diphosphorylase activity

Organism: Homo sapiens
Source: Gene Ontology annotations
Aspect: molecular function
Evidence codes: EXP inferred from experiment; IBA biological aspect of ancestor; IEA electronic annotation; TAS traceable author statement

Catalysis of the reaction: N-acetyl-alpha-D-glucosamine 1-phosphate + UTP = diphosphate + UDP-N-acetyl-alpha-D-glucosamine.

Genes annotated directly (2):
- UAP1 (UDP-N-acetylglucosamine pyrophosphorylase 1): enables, TAS PMID:9603950; EXP PMID:9765219; IEA; IBA
- UAP1L1 (UDP-N-acetylglucosamine pyrophosphorylase 1 like 1): enables, IBA

Identifier: GO:0003977
Synonyms: UDP-N-acetylglucosamine pyrophosphorylase activity
Parent terms: is a uridylyltransferase activity
